Organism: Homo sapiens
Source: Harmonizome dataset Roadmap Epigenomics Histone Modification Site Profiles
Set type: histone modification site profile
Association: gene-histone modification site profile associations by modification of histone near gene in cell or tissue
Measurement: histone DNA-binding by ChIP-seq

Genes (2413):
HAUS5, SHPRH, TSPAN11, NDUFB11, TROAP, PGM2L1, PMS2P5, SLC47A1, ZNF286B, LOC100129361, PLAAT1, TNRC6A, ELOVL3, CSTPP1, PDYN, CSMD2, SCAND1, ITGA1, DPY19L3, BCHE, NOAZFP, TRIP12, USP40, B4GALT6, NT5DC3,
ZNF655, RYK, C10orf53, TMPO, KLK10, HELZ2, SBDS, ATP11B, VPS37C, NUDT16L2P, MAOA, PDK3, RAPGEF4, SLIT2, TIMP3, RNF44, MFAP1, LYPLA1, YIPF4, CLGN, HTR1B, RAD54B, LOC554206, VMA21, MT1JP,
PIGU, SLC9A3-OT1, MIR320A, HECTD3, KMO, RNASE1, EIF3D, ZNF674, MIR933, UACA, ATP5F1A, ECM2, NFE2, LHX2, PKIG, PROCR, KDM1A, ZNF527, ANKRD36BP2, EIF2S3, EPOP, RBAK, RNF170, AXIN1, MIR4784,
UVRAG, AFDN-DT, KCNIP4, TMEM167A, QRSL1, ZCCHC12, ZNF26, MIR614, PKIB, RNF13, FLJ30679, DNAI3, PSMC4, P2RX5, TOPORS, MIR423, DUSP4, EML6, GALNT17, THNSL1, RCOR3, ZSWIM2, FAM117A, FRG1, GALNT14,
TRPM7, TM2D2, TSHR, ENPP1, POLR3G, PSMA1, ABCB7, CKAP2L, METTL26, NME3, ZC4H2, SEPSECS, ZNF572, EXOC1, TIMM8A, GOSR1, UBE2T, GAS2L3, FRG1BP, ZNF300P1, POLR2J3, AKAP1, SNORA71D, LOC100379224, PHF20,
PDHA1, CAAP1, MYORG, PTPA, NTAN1, CHKA, IFT54, C2orf15, KLHL8, XRN1, WHAMMP3, TCEAL9, ZNF438, FAM86EP, DCDC1, CA5B, LOC284798, SELL, ITGB3, DDX11L2, LINC03122, GLIPR1, LRRC1, MC4R, RIOK3,
KMT2C, GCC2, CA8, NEU3, CCDC152, RCHY1, UNQ6494, RPP38, CXCL14, AIG1, LOC100133091, GPR39, PIGB, SNU13, MOSPD1, TGIF2-RAB5IF, FAM86C1P, SNORD74, SCN3A, NHLRC3, ZNF335, CALCOCO2, ATG16L1, FAM161A, LRP2,
INO80, LEF1, CHURC1-FNTB, DIPK1B, UBE2D3, ZNF544, CABYR, BICRAL, QTMAN, ZNF436, PPP1R42, AMN1, ANAPC4, LRIF1, CACNA1E, TUSC3, CNIH1, SLIT3, ZNF630, ZNF692, DAW1, MTA3, GPS2, CIMAP3, PDCD6IP,
LINC00526, CR2, ZPBP, TMEM186, POM121L2, ABCC4, ASAH2B, HELB, ATAD1, BCL10, IL7, ANKLE1, RTN4IP1, ZNF829, GIMAP2, USF3, LOC645513, AHCYL2, HES1, C1R, LGI2, ZDHHC20, MIR301B, DKK2, DHRS4L1,
DNAJA2, SLC25A15, SUSD5, CFAP300, DGAT2, OLA1, CAV2, TMEM183A, TOM1L1, BRD1, IMMP1L, GBA1LP, FAM117B, USP43, LOC344967, ZNF514, NFU1, TULP4, DNAJC3, MX1, XPO4, MTX2, BIRC3, PCARE, TTC38,
TRAF6, TBC1D32, AMDHD1, ATXN3, MRPL9, HDHD2, ORAI3, CMPK1, DNAJC30, ONECUT1, NUDT5, GTPBP10, PEPD, BMP1, PTGES2, CMC4, TXNDC12, ANKRD31, GGH, SARAF, RPS6KC1, SNORD4A, TNKS2, ARMC10, CCRL2,
DAP, TADA2A, ACTR3B, SRPK1, CHM, SFXN2, CCDC171, MIR656, ZEB1-AS1, MIR152, AFTPH, HELLS, SNORD61, BMS1, MTHFS, BOLA1, BICDL1, PLEKHA1, ZNF273, LOC399815, MTRF1, H2BC15, ZNF235, PPARGC1A, CRNDE,
DHDDS, KRT10-AS1, ABCA5, KANK1, ZNF284, LOC100506178, PHKA2, DCAF4, RPA2, PHTF1, ZNF780B, ZNF501, FLVCR1, SNORD50A, TMC2, SWAP70, DANCR, NEO1, IFT22, NDC1, TULP2, PTAFR, MIR4634, ZNF432, ATIC,
BNIP3L, ATRX, ALDH9A1, KCNK1, EPHA3, NR2C1, GDF5, ZNF32, TPX2, KCTD19, TRIM21, SHISA2, CENPL, SUCLG2, ABRAXAS2, BRIX1, LINC02210, MAK, GPR52, KHDC1, FBXO25, TRAK1, NUSAP1, COMMD3, KDR,
EAF2, CCDC62, MCCC2, FSTL5, MOGAT1, C17orf75, LRRC56, CCDC110, PRKCG, SLC35B1, ZNF491, FRAS1, SNRNP40, EIF1AD, PDS5B, OIP5, GBE1, AP2M1, TLR2, TBXA2R, ARID1B, KDELR1, TMEM41B, KL, SYMPK,
COX6A1, FBLIM1, ARHGAP35, STIL, CALHM1, PPARGC1B, CMYA5, TMEM171, TXN, CCDC7, SCN9A, CENPU, USP34, GLRX5, CIT, HTT-AS, PARD3B, CDON, TMEM268, RABL2B, RAB9B, PLAAT5, SMOC1, GPX7, APPBP2,
PPP3CA, SPMIP8, CCNB1, LOC100131691, R3HDM1, CA11, LOC283731, ACVR2A, MYCBP, GAS8-AS1, GRIP1, HCAR1, LAMB2, RAPGEF5, OSTC, B3GALNT2, DHFR, SEMA3A, REXO4, RTP4, APOC1P1, TMEM74B, ZNG1E, ZNF266, PLA2R1,
DGKH, FOXP2, HERC6, CNOT10, CNOT4, ZNF653, SPIRE2, ENTREP2, USP46, LOC441242, OSMR, DDX50, FREM2, STBD1, SMIM20, SPAG1, CLEC2B, FMC1, FAHD2B, NDUFA5, SNX4, ING2, EGFEM1P, VWA3B, MCF2L2,
LOC100499484, ZNF17, ZNF559-ZNF177, STAT4, COCH, SDK1, PACS1, FRZB, FHIP1A, FAM201A, SOWAHB, CACTIN-AS1, TRIQK, HOMER3, TSPAN19, ABCA15P, MGP, KCNT2, PPFIA2, COL1A2, GTF2F2, CKAP2, TMCO4, NAA60, GRM5,
NIPA2, ISLR2, ZNF830, AK7, GUSB, DPYSL3, CD109, GALNT11, ATF6, SETDB1, DUSP1, ANKRD29, DCUN1D1, MRPS30, SNORD105B, LARP1B, KCNA1, GOLPH3L, CCNJL, UCHL5, TXNDC16, RAB1A, KLHL26, H2AZ2, RNF38,
SHF, CCDC149, LOC100506472, DNAJC10, GK, VEGFC, ALDH2, PGM2, DCAF5, PEX3, SNX8, TSNAX, TBC1D1, DYNLT2, SLC25A5-AS1, TXNRD1, LRIG2, UIMC1, CCDC38, RIN2, PTGES, NAAA, CAPZA2, SDHAP1, MCM3,
CFAP61, DHX29, CCDC43, CD40, FBXL13, FOXP1, TMEM196, NKAIN3, H1-10, DNAAF1, SPG11, TMEM120B, SERF2, ZFP2, CTNNA1, EEF2, LAS1L, ALDH3A2, DIAPH2, PRLR, EPG5, GMPPA, NKX3-1, ADAM12, UQCRB,
ZNF112, LOC642852, APLP2, SYNGR4, HMCN1, RAB2B, ADAM23, ATG10, ZCCHC10, GALM, LINC00339, CALHM6, PLAGL1, SAYSD1, LOC100289361, FUCA2, CYP4F24P, STAU1, SIRT7, ZNF84, XRN2, ESR1, ARL6IP1, UBE2Q2P1, FOS,
MDP1, ZNF146, FZD2, HCRTR1, MIR600, TEKT1, MYL12A, PIP5K1B, FBXO6, WDR33, DACH2, HSPA6, SYDE2, ATAD2, ADAMTS6, XKR8, ANKS1B, CYP4F11, GALNT5, PRDM10, SLC25A29, ZNF285, HAS2, ZNF883, ABLIM1,
CHADL, HDAC9, ELMOD2, ZDHHC15, ZNF502, ZSWIM6, PFDN1, FCHSD2, ZBTB39, CPNE8, ACACA, TAF2, MRPL45, DDIT4L, ORC4, GUSBP2, TNFAIP8, C4orf46, LRR1, PRKCH, SLC67A2, N4BP2, FFAR4, ZNF785, ACOX1,
HEBP2, CFAP20DC, ZNF816, KCNH7, CFAP52, CNTN5, OAZ3, HEMK2, DLX5, CEP15, ARHGEF11, CIMIP5, HAGHL, ZCCHC18, ADSL, ATAD3A, ZNF512, COMMD3-BMI1, ARMCX1, ATP9B, MICU2, THAP7, PCDHB4, TCEAL7, ADAT2,
TXLNB, PRELID3B, NPLOC4, TEX9, VPS41, GCH1, KPNA2, SLC7A2, TGFBI, ZNF816-ZNF321P, ABI2, SVIL, SPRTN, SUPT20H, MLC1, ZWINT, ZNF236, CDKN2B-AS1, WDR45, LRRK2, RIC1, MIR27B, TFDP2, ANXA2R, SCLY,
PEX39, MAP3K20, PRR5, CDKL5, ZNF260, FAM50B, SNRNP25, RPUSD3, SLC13A3, BANF1, AKAP13, CCNE1, ANKMY2, POC1B-GALNT4, AIFM3, APBA2, LRRC25, KANK2, LINC01550, CCN4, TAF1, CYP2R1, LRRC8D, EDA, ADAP2,
RB1, SLC35F1, ATPAF2, DCHS1, SLIRP-OT1, MET, ASH1L, SUMF1, S100A13, RRM2B, SGCZ, C18orf54, BRICD5, TP53TG1, LRFN5, PHYH, TMEM200B, MIR4536-1, HENMT1, ZFYVE9, CLNS1A, CISD1, MYL11, MYO1C, PGM1,
HPN, G0S2, FBXO42, SOX1, ZNF331, GAS2, AGTR1, HYDIN, TTC28, PMM2, CCDC169, MIR130B, TCEAL8, LINC00320, TSPAN8, LOC284632, AP3B2, FAM184B, MRPL16, ELP4, MGMT, GNPDA2, TRMT112, EMC4, RAB27A,
CTRL, FAM86C2P, MTMR8, SUGT1P3, KIAA1143, RPLP0, ZNRF2P1, CIMIP6, TLL1, SCYL2, LHFPL3, ZNF585B, DHX57, NMT2, ULBP1, SMO, LOC100130987, GLIPR1L1, REEP2, ANXA2P2, KCNE2, SLC30A5, TBC1D19, STRN3, SLC71A3P,
TIE1, RPL36A, HCG11, WHAMM, UBQLN1, DKK1, TRAK2, CEACAM1, VTRNA1-1, DNM1L, ZNF844, ZCCHC9, ENPP5, PMS2P4, PLEKHM2, TMEM44, SPICE1, CHFR, HMGCL, ST6GALNAC5, CDK11A, ISY1-RAB43, C1QTNF3, ZNF746, MTHFD1L,
RUBCN, FBXO45, RELB, CR1L, FYTTD1, IFT80, IFNGR1, PCCA, FLJ33534, CEP76, TTC14, ODAD4, CCDC50, SEPTIN7P2, EZH2, PEX11B, DHDH, CCT6A3P, ZNF10, SLC9B2, INSIG2, WWP1, POLR1D, GUSBP4, MBLAC2,
NPR1, DACT2, PERP, IFIH1, H3C7, RBBP7, ZNF845, AP1S3, CEP44, C3orf80, SRA1, DYNLT4, SLC22A6, ARHGAP11A, ST3GAL5, UPP1, SIRT3, LINC03042, MCC, CMC1, ZNF90, LGMN, ZNF271P, ATF1, ZNF132,
UFM1, MTF1, ZNF878, DYNLL1, TTC12, CHMP2B, ZBTB20, FCHSD1, STRIP2, SNORD55, ETFDH, ZNF804A, C1orf115, ME2, ZNF727, SKA1, PDCL3, ZNF33A, AGTRAP, PRRG1, GHRLOS, ZNF675, COX10, RPL37A, PGAM1,
CCDC22, WDR19, GRHL1, ZNF671, STAT6, ABCA8, ZIC2, F5, RTF2, LOC646762, LOC648987, INO80D, CPSF4L, LOC554223, POP7, LINC00310, BTN3A2, STK32A, NDRG4, ADRA2A, PDZD11, TMC7, TTC27, SAMD9, GPR108,
TNFRSF10D, NOD2, ZNF45, CENPBD1P, EFCAB10, ACP6, DGKD, MRPL1, FRMD4A, SLC37A2, NT5M, UPF3B, DIP2A, GALNT3, EMC8, TMEM91, METTL24, MRPL23, TMEM183BP, CRAT, POM121C, LOC400927, ERCC8, IFI44L, PART1,
SSBP3, FNBP1L, KIF2C, LINC00612, SELENOS, DNAAF11, GPR135, CFAP206, CDK11B, PEX12, ARFGEF3, TOB2P1, SNORD59B, ZNF443, RHBDL2, WASHC2A, HNRNPA1L2, ZNF85, MAVS, CTTNBP2NL, PDRG1, BRWD3, ZNF281, MOCOS, ZSCAN31,
ZRANB3, E2F5, DMTF1, POLE, TCAIM, NAV2-AS4, SERHL, TASP1, GEMIN7, VPS8, GMIP, SCAP, ERCC2, ZNF202, DBT, PTER, PSMD13, ALMS1, CORO2A, GINS3, CHRNA7, HMSD, MIR125B1, SEPTIN7P9, ZNF565,
LOC642361, THOC3, NPAS2, TFCP2, IFRD1, VDAC3, SHFL, ZNF566, ERGIC2, LOC728819, STK11IP, ARFIP1, DBF4B, CDK19, MAGEH1, ZNF431, POC1B, SYNJ2BP-COX16, SNRPE, URGCP, USP12, CASP9, CREB1, TPR, RBM10,
DLGAP5, SSBP2, IFT74, LOC100288974, RAET1K, MTIF2, UPF2, DMC1, LOC257396, CHTOP, SDSL, CECR7, NSMCE1, AS3MT, ITSN2, METAP1, ZNF44, SERPING1, AMER1, TJP2, MAN2A2, MPZL3, ARMC3, ANXA7, TLCD4-RWDD3,
ZNF607, FMO4, BLOC1S2, SLC46A2, PSPC1, SCUBE2, OPA1, CCDC85A, REXO2, LTBP1, EFCAB11, GJC3, GCSH, CEP55, TSNAX-DISC1, PI16, SOX9, EMBP1, SULT1C4, NIBAN1, ANKRD18DP, EEFSEC, TPPP, RWDD3, C21orf91-OT1,
GTF2IRD1, ZBED8, RECQL, NDUFV3, DNAJB9, FIBCD1, SELENOH, RAD51AP2, SUV39H2, LINC02817, NOPCHAP1, ESYT3, INTS1, GNAL, ZNF321P, KCNJ5, TRIL, AAAS, PLS1, BTBD9, NETO1, IDH3B, SNORD46, SH3BGRL3, ZNF248,
P3H1, ZNF75D, TRPC4, WBP4, KCNK13, NDFIP1, LOC113230, SNX2, NDUFAB1, TMEM38B, PALB2, PACRGL, AGBL2, H1-10-AS1, TBCEL, PSMC2, BLMH, CTSH, SLC2A13, PRKAA1, EIF5, TPTE2P1, ATRN, ARID5B, JHY,
POMZP3, CLXN, STRN, ABITRAM, TMEM26, RALB, GAN, ALDH16A1, MIOS, CKAP5, FAM3C, SNRPF, DNAAF9, VAX1, UAP1, LOC100132215, GABRG1, SPTY2D1, MANBAL, CALY, ZFP30, MOXD1, PLBD1, UTP25, ZNF677,
USP3, OSTM1, DMAC2L, DOC2B, TRIM44, DYNLRB2, EXD2, ZNF440, MAPK1IP1L, PRMT1, MAOB, APBA3, KNL1, RAMAC, FER1L5, CNTN6, PAN3-AS1, PCDH8, GREB1L, TMEM45A, ZFC3H1, PRKACA, RIPPLY2, ZNF222, FPGT-TNNI3K,
DENND10, CSF3R, EPCAM, CHCHD2, FABP3, CCDC112, ZNF808, MED7, OXGR1, CDC20B, SHLD1, DENND1C, KLF12, ZNF833P, KCNMB1, POFUT2, GTF2H1, LNP1, H4C3, MIR34C, FSBP, CSNK1G1, DNAJC24, ZNF189, RIOK1,
RUSC2, ACADL, CAPN2, POLR1G, GAPVD1, AASDHPPT, WASHC2C, FOXH1, CLUL1, SLC27A2, BTN3A1, LRGUK, VPS45, ZNF702P, LIPG, AKAP9, INPP5F, NOL3, YY1, AMER2, ERI1, POLD3, NDUFB9, APOB, COLCA1,
ZDHHC8BP, FLVCR1-DT, ZFP64, DLL1, ODAD1, TMEM94, KCTD5, CCKBR, NABP1, CCT6B, PCLAF, EPM2A, DOCK3, C12orf60, PHOSPHO2, SEMA3G, ADAMTS19, TMEM140, ZNF300, SLC25A14, TMEM37, RBM26-AS1, SHANK3, POLR3F, CEP83,
SNORD10, SLC60A2, GPRC5A, NFATC2, CNR1, CMPK2, DEPDC1, TACSTD2, ZEB1, MAP3K6, ITGA4, DISP1, AMOTL1, MANEA, LOC441666, ZNF697, MAF1, LOC100289561, NEK2, ZNF470, GLO1, CACNA2D3, GSDMD, ZNF568, TRIM69,
COMMD1, RANBP9, ZNF584, FBXO8, RAD1, GLI3, ANKFN1, PEX11A, DNAH6, PPP1R13B, VPS26A, ZNF518B, CIDEA, LOC440700, SPEG, SHQ1, PWWP2A, NELFB, GMEB2, MIR4733, LRAT, LPXN, DYNC2LI1, CFAP92, TOMM70,
ADAMTS9, MOCS3, COL7A1, FN1, RBM27, MIR3190, ARHGAP18, STEAP1, RANBP2, MBTPS2, ADAM19, BRCC3, CFAP210, PDXDC2P-NPIPB14P, MOCS2, ERMARD, ZNF546, TMEM244, NPY5R, MGC2889, MED13, C7orf25, NCK1, IFT57, CLTA,
WDR7, BSPRY, ALOX12P2, PRXL2B, LOC389705, IFTAP, CYP46A1, TEX30, ZNF14, BNC2, FAM120AOS, MYEF2, STING1, CD79B, SLMAP, ZNF333, ST6GALNAC2, KREMEN1, PSMA5, ZNF700, ZNF615, TMEM50A, CROT, SEPTIN5, ETFA,
ECSIT, LRRC28, TRIM61, LOC730102, SFR1, ELL3, SNCAIP, ARHGAP5, ANKHD1-EIF4EBP3, ATG5, UBE2V2, ZNF658, LRRIQ1, TTLL13, ZBBX, ZXDA, CNTN4, RPN2, KLHL25, PRPH, MIR4785, LRRC4B, ZBED4, DZANK1, PCOLCE2,
ACOT9, RPL24, ARF1, PPIL2, ACTR8, TMEM33, TRIM24, NFE2L3, CYP4V2, AEBP2, ZNF280C, PRNP, TSC22D3, PGBD4, SCML2, PDCD2L, LOC339593, DCAF7, FKTN, BLM, UGGT2, CWC22, ZSCAN1, FLYWCH2, TIMM13,
ZNF880, STAMBPL1, ODR4, ZNF724, EYA3, DAAM1, ULK4, ZCCHC17, UTP14A, GPR27, GHR, KIZ, CFAP36, SAMD5, KCNJ8, GH1, LINC01465, CBX8, CNTROB, COPG2, RAB10, SLC49A4, CDK5R2, ZNF600, LINC02872,
ZC3H6, WASHC5, KIF27, H2BC8, KATNAL2, APH1B, RACGAP1, DCTN6, THAP6, S100A5, UBXN7, LRP6, PLXDC2, COQ9, TACO1, ZFP37, FERMT2, RFX8, TARS3, SPDYA, VCF2, TXLNG, MTMR1, SMPD3, ZNF204P,
SPEN-AS1, LOC729506, SAV1, TRMT2B, USP27X, SNORA17A, WDR89, FAM66B, LOC100134868, SNORA7A, MIR3136, TIPRL, DRC2, GPAT3, XTBD1, SEC22C, DMAC1, DIS3L2, SLC60A1, SRBD1, EEF1AKMT1, TWF1, SUSD1, BTC, ZNF354C,
NPAT, HIBADH, FABP5, DCC, PILRB, TF, GTF2H2C_2, CCDC169-SOHLH2, ZNF396, SNORD31, ACOT4, XIAP, AGBL4, CCT6A, PRDX4, SNAP23, ZNF41, STAG3L2, SND1, EXOSC10, GPI, STK38, ZCCHC8, FBXL12, FBXL18,
RPAP1, PAK5, CCDC150, TNKS, UBQLN4, BIK, COL4A5, ATP5PB, CCNG2, IAH1, BCKDK, SLC10A7, ZNF846, SPAG5-AS1, FAM43A, WDR77, QPCT, EEF1G, PPP1R35, ZBTB7C, TM2D1, GADD45B, XPO6, RABGAP1L, ATP6AP2,
CYB5R3, KIAA0825, ZNF229, JAK2, GIT2, SMCHD1, NF1, SLC71A1, ANXA5, PPP2R5C, MT3, DHRS4, NPFFR1, LUZP2, RMND5B, HYCC1, MRPS17, MSRB3, IGBP1, BCAS3, ELP1, ZNF106, RASAL1, ART5, RAB3C,
TYW1B, RHBG, SLC25A51, SNX25, C5orf52, RGPD5, RNF126P1, SLEAR, CETN2, ZNF410, NUDC, GREM1, LRRC32, MNS1, FAH, HGF, GTF2A1, SLC26A2, ZRSR2, ARRB2, APOBEC3C, RBBP8, TLL2, CBX3P2, COX7A2,
MRAP2, CCDC83, DPY19L2P4, PTRHD1, BICC1, NPNT, GPR156, GXYLT1, PROSER1, MBNL3, ABHD18, NAB2, ACTA2, ODAD2, ZSCAN32, MTMR7, RLIM, SLC8B1, MIR137, ATM, TEAD2, CTXN2, TNFRSF17, LOC100130992, HIVEP1,
EDA2R, HSPA2, KCNH8, SH3PXD2A, ADGRA3, CNOT6, LACTB, KBTBD3, FBXO4, STRADB, DZIP3, MSH3, MTPAP, RHBDL1, TFB1M, RPRD1B, HOOK1, SLC43A1, GIPC2, B3GALT6, CSNK2A1, THOC2, SEPTIN10, C3orf36, MTREX,
GOLM2, DUS3L, GSTM4, DONSON, GUCY1B1, MIR1258, CCDC144BP, TICRR, DRG2, MATN3, PIMREG, PDE3B, RNF180, ATAD2B, RPL39L, ZNF268, ERAL1, FLII, RBM19, LARS2, LSM5, PTCHD4, BPI, TIGD4, FST,
DDX10, CA3, ERCC6L2-AS1, RUSC1-AS1, TIGD7, RPS23, MCM6, TBC1D9B, PARD6G, GGTA1P, MAPKAPK5-AS1, MT1X, ZNF836, CTNND2, BBS7, SLC27A4, ZNF613, PPP1R3B, ARL6IP5, SEC63, GSDME, OPLAH, EBF2, TP53I3, GPR176,
ZNF25, RBMS2, WNK1, TRMT11, VAMP7, ADGRG6, GPR20, PPP4R1, FAM180B, PNMA8A, COA3, NYAP2, CASK, TIMM44, PEAK1, SMAD6, CFAP69, CARD19, PRKG1, RNF217-AS1, SLC9B1, MIR34B, ZNF155, CARMIL1, SOWAHC,
HCST, ZBTB21, FAM151B, RTN2, DEDD2, OCIAD2, ZNF165, FAM47E-STBD1, DEPDC1B, MAGEF1, SCRT1, CCDC97, GATB, GABBR2, CCDC42, ERN1, TBC1D8B, LOC100271832, FBXL20, ZNF81, SPTSSB, PIP4K2B, SRFBP1, TUBA1C, LINC00486,
PCDH18, SLC9A7, XRCC4, FAF1, CMTM8, MMP24, CDC23, MAN1A2, GRM3, GOLT1B, MIR4792, ANKIB1, ZNF181, NEIL3, LIN9, DLX1, KLHL24, RNGTT, FLJ42393, ENGASE, LHFPL1, TRAPPC1, PHOSPHO2-KLHL23, SNORD51, ZNF77,
H2BC10, UQCC1, KIAA1191, C1D, SNORA55, PMAIP1, ISY1, ABCC3, AIFM1, EPC1, ZNF211, NIPSNAP1, TMEM117, FBXO27, MICAL1, NKD1, ABCG4, SLC4A8, FAM162B, NDST4, ZC3H7B, ERCC6L, TTI1, CERK, FRMD3,
NOP58, TVP23C, CCNJ, SHISAL1, ST7-AS1, FANCI, SERHL2, CHD6, FGF22, MESP2, ENAH, STX11, LOC100131347, PXMP2, C1orf52, LOC644554, L2HGDH, NUPR1, DBR1, POLQ, DUSP19, HS2ST1, NCOA3, KRAS, ZSCAN21,
SELENOF, SPACA9, PPIC, MVB12A, ADH5, USO1, MISO1, NAALAD2, THAP5, DCTD, ZNF225, SRRM1, PAAF1, KLHDC4, DECR1, WFDC2, MBNL1, SNX9, RBP7, CCNT2, VIRMA, BNIP2, SEM1, EEF2KMT, CYP1A1,
CDHR1, MIR4449, TTPA, FGD3, ZNF879, FAM24B-CUZD1, POLR1F, ZNF573, CCDC13, DHCR24, ZNF670-ZNF695, NDST2, TRNAU1AP, CHRNA5, UBE3C, CSTF2, HSD17B7, IQCB1, ARIH2OS, GLT1D1, GTF2E1, TLK2, LIMA1, MIR23B, BPNT1,
GTF2H2C, ZBTB34, RIMS2, COX6A2, ACTG2, STEAP2, DLG2, ABRACL, PPIL4, REEP6, ZNF286A, ACTR6, SVIP, RBFA, MIR4312, H2AC11, LOC728752, PKN2, IL15, ZNF629, NRSN1, FAM221A, DTWD2, ZNF585A, SANBR,
ZNF761, POLR1H, GID4, CNTD1, TRIR, LIAT1, CASP6, NDUFAF2, NIPAL1, CCDC181, P2RX5-TAX1BP3, FPGT, TBCA, LOC285074, EPB41L3, THOC1, RNF135, STC2, WDR17, KIF6, AGPAT5, CATIP, TRAM1L1, SNX24, TOMM5,
NWD2, CCNA2, TBC1D8, LOC100505715, TRERF1, POT1, CHIC1, MUSTN1, ZNF557, USP51, ZNF100, CNIH4, LIG1, CSTF3, UCP2, ANKRD16, FAM149A, RIC3, ATF6B, TSPAN12, DAZAP2, RMND5A, TSSK3, RETREG1, LNX2,
ANKRD19P, GKAP1, BTN2A3P, SENP5, SCPEP1, MGC72080, MYH10, KLHL42, PRPF40B, C8orf34, ZC3HAV1, PLEKHJ1, AFDN, MIR3184, UBAP2L, BMAL2, DPY19L2, RBM47, CCDC3, XKR4, PMP2, EMP1, NARS2, SLC25A16, RMC1,
ECE2, ROCK2, TEC, OFD1, TMEM232, TTL, TARS2, CBY3, IGFBP3, NEK5, SERBP1, NSDHL, PJA2, TCEA3, SPDL1, CAT, MYDGF, ANXA3, DYNLT5, BOC, UBAP1, PTPN14, COL13A1, ZNF793, FRMPD1,
HOOK3, TLE4, LOC100288069, ID2, ZBTB8B, HERC1, ASXL2, ENOPH1, ME1, HIPK1, EI24, CUL3, RAP1GDS1, SGO2, CACNA2D2, SLC35A3, ZNF780A, DCAF17, CMSS1, PHLPP1, KCNH3, MIR4741, LINC01549, RAB3GAP1, DENND10P1,
MAGED1, CFAP119, ZNF414, ATP6V0E1, SYNJ2BP, METTL14, FNTB, CCDC59, C1orf53, LINC00240, DENND1B, RBM12B-AS1, MIR4717, TOGARAM1, RFC1, ARHGAP10, CMAHP, PLGRKT, ZNF519, DDX60, MIER3, MRPL28, TSPAN2, SUGT1P1, ZFAND1,
RPL36A-HNRNPH2, ZFP90, TTK, ACAP2, XAF1, PUS7L, HSDL1, ALG8, KIF4A, SLC8A2, UTP18, SNORD1A, GOLGA8A, CEP152, SLMO2-ATP5E, CCDC134, RRN3, MIR4281, ZNF221, GLS2, BCO1, BEND6, ZNF30, MBTD1, SNUPN,
SNX6, MIR92B, CISD2, NPHP4, DENND1A, HCG25, PKNOX1, PPP4R4, NID2, HABP4, ICAM1, DEGS1, SETD9, PRC1, IDE, NLRP14, RPS7, ZNF468, RABL2A, SLF1, CCDC180, AGPAT2, ZNF35, DCTN5, ZNF582,
ZNF174, CXCL3, SNX7, TMLHE, S100A11, SIAH3, USP54, ANLN, PTGR2, ST20, NDUFA12, CCNA1, UBE4B, TBC1D25, PATJ, ZNF442, IL13RA1, HYKK, INTS8, DDX11, RSRC1, DNASE1, SLFN5, SNHG10, PIRT,
NEXN, H2AC15, KLC1, ACAD10, COL4A6, TVP23C-CDRT4, FBXO36, PHF14, SLC12A2, DNAJC21, ZNF74, CAMSAP1, EXD3, LOC100630923, FAM181A-AS1, WRAP73, ZNF525, RSPH4A, SHARPIN, TEN1, INTS14, EPHA6, ZNF75A, ACAD11, EXPH5,
CCSER1, INPP5J, HTT, THBD, PCDHB5, C5orf22, FBXO15, BUB1B, SPRED2, BTBD8, AP4E1, XRCC2, CERS5, NOXA1, STK32B, CNIH2, ERO1B, BRAP, ZNF628, PEX7, ZNF28, CTC1, SLC35G2, HPRT1, INPP4B,
DSCC1, ZC3H14, ZNF230, ABT1, ERICH6B, RPS2P32, SNORD30, SNORD95, ZNF121, RTL8A, SCAMP1, MTO1, LOC339529, ANKRD36B, IL23A, OPA3, PAK1IP1, C12orf42, POLA2, RMI2, MIR101-2, LATS1, SLC35B4, ZFAT, MIR4787,
SRSF10, DOCK9, MEF2A, CIP2A, PLA2G4A, ARL15, SNORD50B, TOX3, RBAK-RBAKDN, LOC220729, RGS22, ZFP28, CCT6A2P, KMT5A, SPAST, BAX, ALDOC, EBAG9, PCNX2, SHC4, G3BP1, LOC286059, SUZ12, MTF2, MTHFD2,
ZNF576, RHEBL1, CDKL2, TMSB15B, DDO, KIF15, PTPN6, PAQR9, LRRIQ3, VPS11, UBE2D4, SMIM10L2A, HAUS6, SNORD75, HSPH1, CIAPIN1, KCNQ5, WDTC1, WASL, ASXL3, ZNF420, IMPA1, STX7, EMC7, THSD7A,
ZNF214, UTP20, ZNF510, TOX4, TRIM38, MIR4521, ELOVL2, CDC14B, SMARCC1, BAG2, STAG3L4, SOX5, NSRP1, SLC26A4, DROSHA, ERAP1, EIF6, LDAH, ERCC6L2, PPARG, C1orf50, ANKHD1, NHSL1-AS1, CFL1, MRPL45P2,
CALB2, STX18, ZSCAN30, MORN2, TUBD1, TAFAZZIN, INGX, ERICH3, MAST2, EPHA10, H2AC8, NEURL1, NUP35, SLC19A2, ARHGEF4, ZNF701, NPM2, LINGO3, CTH, SLC30A6, SMC4, HMGB2, CAGE1, RPS6KB1, UBE2B,
TMPRSS5, LINC00115, ZNF708, SMC2, ZFP62, TAOK2, CHURC1, HROB, BUB1, GAB2, SIPA1L1, KBTBD8, RPS6KA2, LINC00652, C6orf118, TVP23B, NIF3L1, CDKN2B, PDCD11, PTGS2, RAB37, SACS, PDAP1, ZNF426, ZNF274,
CFAP161, TAB3, TENT5C, DDX27, SMC1A, PLAT, ZNF233, MAZ, PDE4D, UBE2R2, FAM185A, ZHX1, RSPH3, PLCE1, ANKRD26, SPTSSA, CCN3, CFAP43, CEP43, ZNF835, VAV3, NTAQ1, STK26, ZNF530, LETMD1,
FAM110C, EPB41L5, ZNF670, HTR5A, SERPINB8, ZFP69B, ZNG1C, ZNF257, GPC4, TLCD3A, RPL7, SLC35F2, RGPD8, PARP4, MGA, ANKRD45, COA4, NSD1, NEK10, AGBL3, ZNF20, SLC4A11, CRISPLD1, SPG7, ABRAXAS1,
RACK1, SNRPC, EXOC8, ADAMTS3, PNISR, DPM1, CNOT1, PDE6B, ITGBL1, MRPL12, MSH2, ATCAY, WBP11, ORC6, ASPM, NEXMIF, XPNPEP1, TMEM97, CENPO, AFG1L, MIR3191, THAP2, SNX29, DNAH9, RNLS,
SCGB2B2, OTUD5, MIR4720, MTCP1, SMIM29, MARVELD2, WWC2, NOC4L, CCDC167, CCDC34, PRELID3A, TOP2A, MACROH2A2, LOC100288846, CORO1C, LRRC36, WWC2-AS2, TEN1-CDK3, FAM220A, PRKD1, FAM24B, DARS2, AFG3L1P, RPL23AP7, HDAC8,
PM20D1, CCNB2, PPP1R36, CNTLN, TMEM67, FAM86FP, LY6K, ATP1B3, LYSMD3, DIRAS1, CA13, QTRT2, HACD1, PCCB, KRIT1, EIF2AK1, HELZ, SLC4A4, SYT13, CPAP, SLC25A10, PLXNA4, RASSF8, RAB39A, OTUD4,
GLB1L2, ZNF169, ITGAV, CFAP221, CFAP418, STAU2, LOC100129620, RPP30, TTC23L, COPS5, HGD, C11orf65, THBS1

Set: H3K9ac_Brain Cingulate Gyrus
